response to organonitrogen compound (GO:0010243)
Danio rerio, FishEnrichr library GO Biological Process 2018

Set type: genes annotated to a Gene Ontology biological process

Genes (12):
cdkn1ba, cdkn1bb, glra1, glra2, glra3, glra4a, glra4b, glrba, glrbb, gprc6a, nod1, pebp1
